Transcription factor: DENND4A (DENN domain containing 4A)
Species: Homo sapiens
Database: TFLink, small- and large-scale evidence

Targets (1):
ERBB2
